Organism: Macaca mulatta
Source: Gene Ontology annotations
Aspect: molecular function
Evidence codes: IBA biological aspect of ancestor; IEA electronic annotation

Genes annotated directly (2):
- LOC107000561 (RIMS-binding protein 3A): enables, IBA
- TSPOAP1 (TSPO associated protein 1): enables, IBA; IEA

GO term: benzodiazepine receptor binding
Binding to a peripheral benzodiazepine receptor (PBR).
Identifier: GO:0030156
Parent terms: is a signaling receptor binding
